microRNA set: DMRTC2
Species: Homo sapiens
Database: miEAA, NPInter mature

microRNAs (15):
hsa-miR-1197 hsa-miR-1224-3p hsa-miR-129-5p hsa-miR-144-3p hsa-miR-22-3p hsa-miR-28-3p hsa-miR-329-3p hsa-miR-362-5p hsa-miR-379-3p hsa-miR-4644 hsa-miR-487b-3p hsa-miR-5195-3p hsa-miR-582-3p hsa-miR-670-5p hsa-miR-877-3p
